Organism: Gallus gallus
Source: Gene Ontology annotations
Aspect: cellular component
Evidence codes: IDA direct assay

Genes annotated directly (3):
- ALB (albumin): located in, IDA PMID:7548118
- RBP4 (retinol binding protein 4): located in, IDA PMID:7548118
- TTR (transthyretin): located in, IDA PMID:7548118

GO term: yolk
The cytoplasmic part that serves as a nutrient reserve or energy source for the developing embryo.
Identifier: GO:0060417
Parent terms: is a cellular anatomical structure; part of cytoplasm
Child terms with annotated genes: yolk plasma (1)
